congenital nystagmus
Drosophila melanogaster, Alliance of Genome Resources disease annotations

A pathologic nystagmus, present at birth, characterized by involuntary, rhythmic eye movements; oscillations are usually horizontal in direction.

Identifier: DOID:9649
Synonyms: infantile nystagmus
Parent terms: is a physical disorder; is a Infant, Newborn, Diseases; is a pathologic nystagmus
Child terms with annotated genes: congenital nystagmus 1 (1); autosomal recessive congenital nystagmus (3); Foveal Hypoplasia (1)
Evidence codes: IEA electronic annotation

Associated genes (3):
- ck (crinkled): implicated via orthology, IEA based on MYO7A (Hsa)
- ss (spineless): implicated via orthology, IEA based on AHR (Hsa), Ahr (Mmu)
- toy (twin of eyeless): implicated via orthology, IEA based on PAX6 (Hsa)

Further genes annotated to more specific terms (4):
Cdep, robo1, robo2, robo3
